GO term: organelle envelope
Species: Macaca mulatta
Database: Gene Ontology annotations
Description: A double membrane structure enclosing an organelle, including two lipid bilayers and the region between them. In some cases, an organelle envelope may have more than two membranes.
Identifier: GO:0031967
Parent terms: is a cellular anatomical structure; part of membrane-bounded organelle; part of intracellular organelle
Child terms with annotated genes: nuclear envelope (354); mitochondrial envelope (712); organelle inner membrane (472); organelle outer membrane (207); organelle envelope lumen (91)
Aspect: cellular component
Further genes annotated only to more specific terms: 1045
Evidence codes: IEA electronic annotation

Genes annotated directly (1):
- VRK2 (VRK serine/threonine kinase 2): located in, IEA
